# THAP8

Organism: Homo sapiens
Source: miEAA, miRTarBase mature

microRNAs (9):
hsa-miR-411-5p, hsa-miR-7845-5p, hsa-miR-3149, hsa-miR-4775, hsa-miR-590-3p, hsa-miR-92b-5p, hsa-miR-193b-5p, hsa-miR-4735-5p, hsa-miR-6788-3p
